Organism: Homo sapiens
Source: PanglaoDB
Organ: Immune system
Germ layer: Mesoderm

Canonical markers (47):
- BACH2 (BACH transcriptional regulator 2)
- BANK1 (B cell scaffold protein with ankyrin repeats 1)
- BCL11A (BCL11 transcription factor A)
- BST1 (bone marrow stromal cell antigen 1)
- CCR7 (C-C motif chemokine receptor 7)
- CD19 (CD19 molecule)
- CD22 (CD22 molecule)
- CD24 (CD24 molecule)
- CD27 (CD27 molecule)
- CD38 (CD38 molecule)
- CD40 (CD40 molecule)
- CD5 (CD5 molecule)
- CD52 (CD52 molecule)
- CD55 (CD55 molecule (Cromer blood group))
- CD72 (CD72 molecule)
- CD74 (CD74 molecule)
- CD79A (CD79a molecule)
- CD79B (CD79b molecule)
- CD80 (CD80 molecule)
- CD86 (CD86 molecule)
- CR2 (complement C3d receptor 2)
- CXCR4 (C-X-C motif chemokine receptor 4)
- EBF1 (EBF transcription factor 1)
- FCER2 (Fc epsilon receptor II)
- FCMR (Fc mu receptor)
- HLA-DRA (major histocompatibility complex, class II, DR alpha)
- HMGA1 (high mobility group AT-hook 1)
- IGHD (immunoglobulin heavy constant delta)
- IGHM (immunoglobulin heavy constant mu)
- IGLC2 (immunoglobulin lambda constant 2)
- IGLC3 (immunoglobulin lambda constant 3 (Kern-Oz+ marker))
- IRAG2 (inositol 1,4,5-triphosphate receptor associated 2)
- KLHL6 (kelch like family member 6)
- LY6D (lymphocyte antigen 6 family member D)
- MME (membrane metalloendopeptidase)
- MS4A1 (membrane spanning 4-domains A1)
- NIBAN3 (niban apoptosis regulator 3)
- PAX5 (paired box 5)
- POU2AF1 (POU class 2 homeobox associating factor 1)
- PTPRC (protein tyrosine phosphatase receptor type C)
- PXK (PX domain containing serine/threonine kinase like)
- SPN (sialophorin)
- SWAP70 (switching B cell complex subunit SWAP70)
- TLR9 (toll like receptor 9)
- TNFRSF13C (TNF receptor superfamily member 13C)
- VPREB1 (V-set pre-B cell surrogate light chain 1)
- VPREB3 (V-set pre-B cell surrogate light chain 3)

Other markers (51):
SPIB, IGKC, BTLA, MZB1, SLAMF6, RASGRP3, BIRC3, IGLL1, TNFSF4, HLA-DQA1, IL21R, IGLC1, DNTT, SPCS3, MUM1, RALGPS2, JCHAIN, IGHG1, CD70, CRELD2, HVCN1, SMAP2, LTB, SDC1, TNFRSF13B,
CD14, TNFRSF9, BLNK, B3GAT1, EDEM1, EDEM2, PDCD1, TXNDC11, CD69, FCRLA, IGHG4, SEC61A1, DOK3, IFIT3, POLD4, FKBP11, CD2, IGHG3, FLI1, MSH5, LAIR1, EAF2, DERL3, TNFRSF17, SEMA6D,
FCHSD2

Cell type: B cells
